Factor: SAMD1 (sterile alpha motif domain containing 1)
Organism: Homo sapiens
Source: ChIP-Atlas target genes
Method: ChIP-seq peaks within 1 kb of the transcription start site, averaged over public experiments; at most 1,000 genes are listed

Genes ranked by mean peak score (1000):
MTRNR2L8, MTRNR2L2, ELOB, PHF21A, RGPD2, RGPD1, PWWP2A, SIX2, GREB1L, ZEB1, RPS6KL1, MYBL1, CCDC88A, FGF9, FOSL2, SYNE2, THEM6, ITGB3, GRHL1, TACC2, NRIP1, SFMBT1, TBC1D5, SIPA1L2, INTS15,
GCNT4, FARP2, RBBP8, KCTD12, LAMA3, TPPP, MSRB3, SLCO4A1, MMP15, FGFR1, LRRC26, E2F7, MATN2, HEY2, NT5M, TARBP1, TRAPPC9, CALM1, SLC25A4, SPECC1, AMZ2, DENND5B, P3H2, PDE8A, UNC5B,
NRG3, GATA6, TALDO1, HAS3, RIMKLA, CXXC5, STAMBPL1, ZNRF2, CABLES1, TRAF2, ZMIZ1, DHRS13, LRRC45, CENPX, RASEF, VIM, GNAL, SLTM, ANKH, CENPV, OSBPL1A, NAPG, NRARP, GRM4, B3GLCT,
MAP3K5, SLC43A2, CYP1B1, ASF1B, EFNB2, B4GALT6, FBXO31, CIZ1, ASAP2, SRGAP1, CHN1, PRNP, MYH14, SYT7, PPP2R5A, TMED9, RBPJ, UIMC1, ZBTB21, PLS1, MTSS1, FZD8, PKIB, ABCA5, ZNF423,
HEY1, NETO2, BMP2, SLC35F3, MISP3, GXYLT1, PDGFRA, FGD4, ALKBH5, MLYCD, HRK, HNRNPLL, CDC42BPB, TMEM243, TDRKH, USP25, SAMD1, ZNF395, RCOR3, TENT5A, MEX3B, NOTCH2NLA, JMJD1C, GRAMD1C, KDM7A,
PARD6B, SUSD4, HECW2, ITGAV, B4GALT7, NUDT4, MPHOSPH6, ZFP82, PAG1, BEND3, SDK1, STX11, WTIP, SLC7A1, SVIL, NANOS1, RIMBP3C, RIMBP3B, TAF3, NAE1, MAML3, GCLM, SKIL, GBA1, IQGAP2,
BRWD1, CA2, RAC3, BAMBI, CHAMP1, TBCCD1, SLC44A1, PEX3, FOXK2, FGF18, ADAT2, CPNE2, ARHGEF12, ARHGAP5, STK32C, NXPH3, ATAD2, ACOT6, KMT5B, NFKBIZ, BICD1, FZD3, LIX1L, KLF13, IRF2BP2,
FAM53B, PTPN18, CNNM3, BICDL1, WWOX, PTPRK, VPS36, PFN2, N4BP3, ARHGAP28, PTHLH, KCNIP3, IL1RAP, CMTM3, STRBP, NSFL1C, LRP11, PRKAB2, FANCA, CHD1L, CABLES2, CDH2, ULK2, TPD52, NOTCH2NLC,
TMEM44, NR2C2, C3orf80, FOXQ1, HS6ST1, AKR1E2, TMEM242, TLL2, RAPH1, ABTB2, SNX10, SEMA6A, PLEKHO1, DGAT1, TRAF6, SCN8A, RAG1, GAREM1, ENOSF1, MAF, TCF12, EOMES, SQLE, STOX1, PIP5K1B,
CALM2, PM20D2, KIAA1958, ERICH5, HSDL2-AS1, MRAS, MACO1, INKA2, DEK, CTNNB1, YAP1, EXOSC6, ZNF319, USB1, HSP90AA1, DGKH, ABCB10, SNRK, ANKRD18A, SHROOM1, MIDEAS, RNF130, PDE2A, ZCCHC3, RAD54L2,
JRK, RUBCN, FYTTD1, H3-3A, PTEN, KLLN, KPNB1, LIMCH1, DUSP4, SDF2L1, CCDC57, PPP1R9B, TRAM1, MTCL2, HIC1, TPK1, PLCG2, NECTIN1, KIFC1, CABYR, SOBP, PKNOX2, RASL11A, TP53BP2, PRR16,
EPS8, SAV1, GATAD2A, COG2, OXR1, MED23, MECOM, HES1, UCK2, NOTCH2NLB, PRICKLE1, MB21D2, SLC7A6, PXT1, KCTD20, IKZF2, FOXO1, MXD4, RUNX1, CNTNAP3, SLC25A22, QKI, FYN, COTL1, ANKRD36,
METRN, ITPRID2, SPIDR, NACC2, NT5C2, KSR1, WDR41, TIAM1, PET117, MRNIP, MPC1, LOC150051, KAT14, CCDC107, NUDT3, NEDD4, KITLG, CDCA4, TEAD1, SMCO4, MICAL3, FAXC, ZDHHC14, SLC22A23, SS18L1,
RALGPS2, PSMA7, NREP, GCLC, GAN, STXBP1, HAGH, GAS1, FAHD1, DST, TRIM47, ZBTB14, MFHAS1, NALF1, VPS4A, SPRED1, IGF2BP2, USP3, RMC1, PPP1R14C, NIP7, ETS1, COG8, CDC73, CCDC38,
AMDHD1, MME, ENDOD1, ACSF3, ANKRD36C, NCOA7, LRRC58, INHBB, ADGRA2, ANO10, ABHD5, NRG2, PPP6R1, MACIR, SMPDL3A, LRRC37A3, PDXP, ECI1, FASN, CKAP2L, VLDLR, RSAD1, MYO1B, FCHO2, NOL4L,
BNIP3, TTPA, TSLIG3C, DCLRE1B, AP4B1, TSEN54, CASKIN2, SNX18, ZCCHC14, SYNM, PTPRJ, TANC1, PHLDA1, HGH1, FKBP5, SLC16A6, PDGFD, ARSG, SDC1, PTPRA, THEM4, STK39, CHRM3, SRPRA, SPEN,
ALDH5A1, TBPL1, SRXN1, SPRY1, REPS1, SUPT3H, LRRC20, KLC1, GFOD1, PLEKHA8, ATRNL1, ACOT1, KLF10, NOXA1, HNRNPH1, UBE2F, IGSF9B, FAM43A, SIRT1, RIMBP3, SOCS2, UBE2L3, PDIA4, ITM2C, USP12,
GRK5, ENPP4, DUSP10, CLIC5, TMEM65, HES4, L3MBTL3, FUT8, ATF3, APBB1, ATP2B1, OSBPL6, WDR45, TENT4A, CEP68, SCAF8, MSX2, DDHD2, ARAP2, RCOR2, ZNF704, C1orf53, ZBTB18, RHPN1, PLXNA2,
TMEM170A, MYO18A, INO80C, ETV5, ARRDC4, ZFP30, B4GALNT1, YAF2, BCL2L11, SMC3, SEMA3C, EYA1, CEBPA, ZBED5, SAMD11, LPCAT1, CYP4V2, LRRC1, TMTC4, MARK1, KSR2, BIN1, BCAR1, PRKCE, PLAAT1,
PDE5A, DENND2B, SMAD5, FAM241A, CDC42EP3, BEND6, ATAD3A, TUBB4B, RGMB, LOC389831, IRS2, ZFHX3, NDUFAF6, SLC12A2, AP5S1, FAM124A, SORL1, OTUD1, HEXB, ECPAS, CLGN, ANXA4, AAK1, STXBP6, P2RY2,
LRRC8D, POFUT4, TSPAN5, MVD, HTR7, JAG2, ROR1, NUDT15, DICER1, NRP1, DYNLL2, CRTAP, PRDM16, LDB1, FAT1, EDN1, ARFGEF3, PXK, EPB41L4B, COL19A1, CENPBD1P, NFE2L2, HIPK3, FOXF1, STOX2,
PMP22, MAP7, CCNL1, ADRA2C, NKD2, FAM120B, DLL1, ST3GAL3, PPM1H, NFATC3, HEBP2, ANKRD36B, ZIC2, NR3C1, TSEN15, SCN1B, KIF21A, DOCK5, TRIM7, HACD1, EPC1, FAM217B, VEZT, SYCP2, SSBP2,
SLC39A13, FGD6, CRIM1, PDZD8, ADRM1, ADCY5, SLC25A29, QTMAN, ADK, PUSL1, KANK1, INPP5A, ARSB, ACAP3, FGFR2, FADS2, FADS1, CLDN1, TRIB2, GYG1, COBLL1, NAV2, ALG9, SMAP1, PMEPA1,
PHF3, MYCL, CHRM4, CD24, BICC1, VGLL4, SPRY4, IRF1, TMEM17, SIPA1L1, DRG2, OSGIN2, LAPTM4B, FBXW5, ERRFI1, DLK2, CNOT6, C8G, HIVEP2, CEBPD, SP6, SGK1, PXMP2, POLE, PIM3,
PCMT1, LSM14B, LRRC7, HSD11B2, TDRD7, RUVBL1, PIEZO1, ELOVL5, EEFSEC, P2RY1, LSR, GLI2, CCDC83, FOXO3, DPY19L4, CRACDL, CAMKK2, PLEKHG3, NSD1, URGCP, UBE2D4, TMEM181, SOS1, PPDPF, PACS2,
BRF1, ABHD12, PHIP, MCUR1, GALNT16, ATAD2B, SH3GLB1, CTCF, ARMH4, VDAC3, TBC1D8, SLC33A1, PDE7A, MTMR12, ZNF570, ZNF569, PPIC, ATP1B3, ACSL3, KLF2, KCTD15, ZSWIM5, TIAM2, PPP1R3D, CPSF1,
NBN, MDM2, ROCK2, TRIM8, EIF4ENIF1, PCBD2, PTPRE, TRIB1, RHPN2, KRAS, EMB, CIBAR1, BMI1, SEMA3F, HESX1, APPL1, PPP5D1P, CALM3, SIX1, NKX3-1, MAP4K5, AVEN, ATL1, TGFA, TBK1,
GSKIP, ATG2B, ARHGAP10, ADGRL2, PKP4, MAEL, ILDR2, ADORA2B, OSTM1, ISM1, CFAP418, TLK1, TLCD5, PPA2, PARP1, MTUS2, PRDM6, PDS5A, PAIP1, GNAQ, FMNL3, BCAS4, SLX9, NDUFS7, FZD1,
XTBD1, CDC42SE2, UTP4, TMEM106C, PTPRD, PREX1, ITPK1, DESI2, DERPC, CHTF8, ANKRD40, ADRA2B, ZNF517, SMARCD3, RIPK1, PRDM11, OXTR, CHD7, ANKRD20A1, TTC9, BCAR3, ACBD7, TIGAR, THAP4, SIAH1,
KIAA0232, FGFBP3, EED, DMRTA1, ATG4B, TNFRSF11B, RCOR1, PDGFA, MTF2, LNPEP, FRMD3, FAM222B, COLEC10, TTC21B, SNRPD1, SLC7A5, NIN, IST1, HERPUD1, CNKSR3, PIGX, HLCS, GPR160, CXCR4, CEP19,
SGPP1, PRKD1, MRPL40, HNRNPR, HIRA, ARHGAP29, ZFP1, SRD5A3, SNX25, RAI14, NUDT18, EEF1A2, DOCK1, CFAP97, CENPF, C1orf115, ANKRD44, TCF7L1, RAB3IP, PARVA, HECA, FOXL2NB, FOXL2, BTG3, USP46,
TMEM170B, PACSIN3, LOC100287896, LIPT2, GXYLT2, EGR2, ARL2BP, SS18, SCD5, RHEBL1, PNMA1, MAGI1, LDLRAD4, ITGB5, CNTNAP3B, ATOH7, TXNRD1, SAMD5, LYPD6, HYOU1, HUNK, GSTP1, DAG1, SPATS2, PIK3C2B,
NIPA1, HNRNPA0, ZNF76, ZNF703, TMEM97, STAU1, PCID2, NOS1AP, LTA4H, KCNJ10, CUL4A, ATF4, APRT, ZFP62, USP42, SPTBN1, SPATA2L, SLC30A4, RBKS, POLR3B, MTIF3, LRIG3, GUCY1A1, CACNB3, BABAM2,
SERPINB9, PPM1A, PCOLCE2, MOB3A, LRRC8C, IZUMO4, CHD9, CAPRIN2, ACTN4, ZNRF1, PIK3CD, PHLDB2, NUP210, NOTCH2, N4BP1, BLTP2, CELF1, TBC1D7-LOC100130357, TBC1D7, SKA3, SH3BP5, RGPD8, RGPD6, RGPD5, OSBPL3,
NPC1, NDUFC2-KCTD14, NDUFC2, MRPL57, MAP4K4, MAP3K1, PMS1, ORMDL1, KIAA1549L, GCH1, FBXO43, SUZ12, SPATA9, SENP2, RHOBTB3, RABIF, IPMK, TLE1, TAX1BP3, SNX9, RNF19A, RMND1, RAI1, NPR3, FXN,
FOXD2, FDX1, EML5, EMC6, ATXN1, DCPH1, ABHD15, ZBTB12, SACM1L, PIGM, KLHL23, GSTA4, EZR, ELL2, DOCK7, CAPRIN1, SLC25A15, OSTF1, NMRK1, KEAP1, HMGN4, FRA10AC1, F2R, EPHA4, CSRNP1,
CLTC, CEMIP2, ATP1B1, AGO2, RUFY1, OTULIN, MIB1, MAN2A1, GOLPH3, FTCDNL1, ERAP1, DOCK8, DNMT1, COP1, USF2, SLK, SLC1A4, SH3RF1, ROBO3, PTX3, PPFIBP2, POLR1D, NDE1, NCKIPSD, LYPLA1,
LNX2, KAZN, GPT2, FIBCD1, CCNE2, ARRDC3, ADHFE1, ADGRG6, ZBTB2, USP10, TRIM36, TEX15, SLC16A1, SGK3, RAB6B, PDS5B, MAPK1IP1L, HMGN1, FAM222A, ESYT2, EPOP, TNPO1, MAT2A, KHK, KDM3A,
EEF1AKMT2, DPYSL2, CDKN2A, ARRDC2, APBA1, ZC3H12C, TTC6, STX18, SNAP47, SNAI2, SERINC5, RUFY2, REEP5, PYGB, PPIP5K1, MAP3K2, KLF5, JMJD4, IGF1R, FOXA1, CDKN1C, CCNJ, CAPN2, AGPS, ZNF746,
TMEM229B, SLC25A21, SKIDA1, RWDD1, PLEKHH1, PLEKHA1, PFN4, NUP54, MNAT1, KMT2C, IGSF11, IFNAR2, H2AZ2, FAM228B, FAM149A, ATE1, ACTB, VASH1, TMEM64, POLR2D, LONRF2, KIF26A, INSR, HECTD1, EMC8
